Organism: Danio rerio
Source: Gene Ontology annotations
Aspect: biological process
Evidence codes: IMP mutant phenotype

Genes annotated directly (1):
- rnf207b (ring finger protein 207b): acts upstream of, IMP PMID:25281747

GO term: positive regulation of membrane repolarization during cardiac muscle cell action potential
Any process that activates or increases the frequency, rate or extent of membrane repolarization during cardiac muscle cell action potential.
Identifier: GO:1905033
Synonyms: up regulation of membrane repolarization during cardiac muscle cell action potential; up-regulation of membrane repolarization during cardiac muscle cell action potential; upregulation of membrane repolarization during cardiac muscle cell action potential
Parent terms: is a positive regulation of biological process; is a regulation of membrane repolarization during cardiac muscle cell action potential
Regulates: positively regulates membrane repolarization during cardiac muscle cell action potential
Child terms with annotated genes: positive regulation of membrane repolarization during ventricular cardiac muscle cell action potential (1)
